Organism: Gallus gallus
Source: Gene Ontology annotations
Aspect: biological process
Evidence codes: IEA electronic annotation

Genes annotated directly (1):
- RTEL1 (regulator of telomere elongation helicase 1): involved in, IEA

Further genes annotated to more specific terms (1):
POT1

GO term: positive regulation of telomeric loop disassembly
Any process that activates or increases the frequency, rate or extent of telomeric loop disassembly.
Identifier: GO:1904535
Synonyms: positive regulation of T loop disassembly; up regulation of T loop disassembly; up regulation of telomeric loop disassembly; up-regulation of T loop disassembly; up-regulation of telomeric loop disassembly; upregulation of T loop disassembly
Parent terms: is a positive regulation of telomere maintenance; is a regulation of telomeric loop disassembly
Regulates: positively regulates telomeric loop disassembly
Child terms with annotated genes: positive regulation of telomeric D-loop disassembly (1)
